DDX3X (Homo sapiens): relations recorded in curated interaction databases (part 1 of 2)

DDX3X interacts with A1BG (BIND) [PMID 16141075]; AAR2 (BioGRID) [PMID 28515276]; ABCF2 (BioGRID) [PMID 26344197]; ACACA (IntAct) [PMID 22810585]; ACE2 (BioGRID) [PMID 36057605]; ACTA2 (BioGRID) [PMID 34445801]; ACTB (IntAct) [PMID 15047060]; ACTN1 (BioGRID) [PMID 35831314]; AGO2 (BioGRID) [PMID 29395067]; AGR2 (BioGRID) [PMID 30575818]; AHCY (IntAct) [PMID 28877994]; AHSA1 (BioGRID) [PMID 26693507]; AIFM1 (BioGRID) [PMID 29395067]; AIMP2 (BioGRID) [PMID 35546148]; ALB (BioGRID) [PMID 34445801]; ALG13 (BioGRID) [PMID 29395067]; ALYREF (BioGRID) [PMID 15998806]; AMOTL1 (HPRD) [PMID 16055720]; ANKHD1 (BioGRID) [PMID 29395067]; ANKRD55 (BioGRID) [PMID 31620119]; ANXA1 (IntAct) [PMID 15047060]; ANXA2 (IntAct) [PMID 15047060]; ANXA6 (IntAct) [PMID 15047060]; AP2A1 (BioGRID) [PMID 29395067]; AP2M1 (BioGRID) [PMID 19380743].
DDX3X interacts with APBB1 (BioGRID) [PMID 16055720]; APEX1 (BioGRID) [PMID 28986522]; API5 (BioGRID) [PMID 27684187]; AR (BioGRID) [PMID 32814769]; ARHGAP24 (BioGRID) [PMID 36168627]; ARID1A (HPRD) [PMID 16055720]; ARIH2 (BioGRID) [PMID 31253590]; ARRB2 (IntAct/BioGRID) [PMID 17620599]; ASCC3 (BioGRID) [PMID 29395067]; ATF1 (BioGRID) [PMID 29884807, 35831314]; ATF2 (BIND) [PMID 15546613]; ATP1A1 (BioGRID) [PMID 35681168]; ATP5F1A (IntAct) [PMID 15047060]; ATP5PO (BioGRID) [PMID 34445801]; ATP6V1F (BioGRID) [PMID 22939629]; ATXN2 (BioGRID) [PMID 29395067]; BAG5 (BioGRID) [PMID 32850835]; BAP1 (BioGRID) [PMID 35446349]; BICD2 (BioGRID) [PMID 28718761, 35831314]; BIRC3 (BioGRID) [PMID 30948266]; BLMH (BioGRID) [PMID 34445801]; BRD4 (BioGRID) [PMID 31239290]; BRD7 (BioGRID) [PMID 30940648]; BTF3 (BioGRID) [PMID 33644029]; BTK (IntAct/BioGRID) [PMID 21080425].
DDX3X interacts with BTRC (BioGRID) [PMID 36199071]; BYSL (BioGRID) [PMID 26344197]; CAD (BioGRID/HPRD) [PMID 16055720, 26344197]; CALCOCO2 (BioGRID) [PMID 33545068]; CALM1 (BioGRID) [PMID 17696464]; CALM2 (BioGRID) [PMID 17696464]; CALM3 (BioGRID) [PMID 17696464]; CAND1 (IntAct/BioGRID) [PMID 21145461]; CAPRIN1 (BioGRID) [PMID 29395067]; CAPZB (BioGRID) [PMID 35271311]; CASP14 (BioGRID) [PMID 34445801]; CBLL1 (IntAct/BioGRID) [PMID 36266428]; CCAT1 (BioGRID) [PMID 34431227]; CCDC138 (BioGRID) [PMID 29395067]; CCDC8 (BioGRID) [PMID 24711643]; CD274 (BioGRID) [PMID 36376293]; CD4 (IntAct/BioGRID) [PMID 15047060]; CD40 (BioGRID) [PMID 17353931]; CD81 (BioGRID) [PMID 23463506]; CDC37 (BioGRID) [PMID 16611982]; CDC5L (IntAct) [PMID 20467437]; CDH1 (BioGRID) [PMID 25468996]; CDK2 (BioGRID) [PMID 21319273]; CDK7 (BioGRID) [PMID 36042349]; CDK9 (BioGRID) [PMID 26209609].
DDX3X interacts with CENPA (IntAct/DIP/BioGRID) [PMID 20080577]; CFDP1 (HPRD) [PMID 16055720]; CFTR (IntAct) [PMID 29924966, 31324722, 36012204]; CHD3 (BioGRID) [PMID 28977666]; CHD4 (BioGRID) [PMID 28977666]; CHTF18 (HPRD) [PMID 16055720]; CHUK (HPRD) [PMID 14743216]; CIC (BioGRID) [PMID 29844126]; CLTC (IntAct/BioGRID) [PMID 22810585, 35831314]; CMTR1 (BioGRID) [PMID 30320910]; CNOT1 (BioGRID) [PMID 29395067]; CNOT10 (BioGRID) [PMID 29395067]; CNOT3 (BioGRID) [PMID 29395067]; COBLL1 (IntAct) [PMID 22810585]; COPS5 (IntAct/BioGRID) [PMID 21145461]; COPS6 (IntAct/BioGRID) [PMID 21145461]; CPEB4 (BioGRID) [PMID 29395067]; CPSF1 (HPRD) [PMID 16055720]; CPSF6 (BioGRID/HPRD) [PMID 16055720, 35831314]; CREBBP (BioGRID) [PMID 28128295]; CRK (BioGRID) [PMID 19380743]; CRY1 (IntAct) [PMID 23133559]; CRY2 (BioGRID) [PMID 25756610]; CRYAA (BioGRID) [PMID 24453475]; CSDE1 (BioGRID) [PMID 29395067].
DDX3X interacts with CSNK2A1 (IntAct/BioGRID) [PMID 22113938]; CTCF (BIND/BioGRID) [PMID 15669143, 30459231]; CTNNB1 (BioGRID) [PMID 27684187]; CTPS1 (BioGRID) [PMID 34445801]; CTSD (BioGRID) [PMID 34445801]; CTTN (IntAct) [PMID 28877994]; CUL1 (IntAct/BioGRID) [PMID 21145461]; CUL2 (IntAct/BioGRID) [PMID 21145461]; CUL3 (IntAct/BioGRID) [PMID 21145461, 35563538]; CUL4B (IntAct/BioGRID) [PMID 21145461, 34026424]; CUL5 (IntAct/BioGRID) [PMID 21145461]; CUL7 (BioGRID) [PMID 24711643]; CUL9 (BioGRID) [PMID 33705438]; CYLD (BioGRID) [PMID 27591049, 31762063]; DCANP1 (IntAct) [PMID 32814053]; DCD (BioGRID) [PMID 34445801]; DCUN1D1 (IntAct/BioGRID) [PMID 21145461]; DDRGK1 (BioGRID) [PMID 32807901]; DDX1 (BioGRID) [PMID 29395067, 35831314]; DDX17 (DIP/BioGRID) [PMID 20080577, 34445801, 35831314]; DDX5 (IntAct/DIP/BioGRID) [PMID 15047060, 20080577, 34445801, 35831314]; DDX6 (BioGRID) [PMID 29395067]; DHRS2 (IntAct) [PMID 15047060]; DHX15 (BioGRID) [PMID 35831314]; DHX30 (HPRD) [PMID 16055720].
DDX3X interacts with DHX36 (BioGRID) [PMID 29395067]; DHX57 (BioGRID) [PMID 29395067]; DHX9 (IntAct) [PMID 23986595]; DIAPH1 (HPRD) [PMID 16055720]; DOCK4 (BioGRID) [PMID 29395067]; DOT1L (BioGRID) [PMID 35850772]; DSC1 (BioGRID) [PMID 34445801]; DSCR9 (IntAct) [PMID 35914814]; DSG1 (BioGRID) [PMID 34445801]; DSP (DIP/BioGRID) [PMID 20080577, 34445801]; DUX4 (IntAct/BioGRID) [PMID 26816005]; DYNLL1 (BioGRID) [PMID 17353931]; DYRK2 (IntAct) [PMID 32707033]; E2F1 (BIND) [PMID 11799066, 11799067, 12808131]; E2F2 (BIND) [PMID 11799066]; E2F3 (BIND) [PMID 11799066]; E2F4 (BIND) [PMID 11799066, 11799067, 15525513, 15782160]; EED (BioGRID) [PMID 24457600]; EEF1B2 (IntAct) [PMID 15047060]; EEF1D (BioGRID) [PMID 33029523]; EFTUD2 (BioGRID) [PMID 28515276]; EIF2S1 (IntAct) [PMID 18596238, 22323517]; EIF3A (IntAct/BioGRID) [PMID 18628297, 29395067, 35831314]; EIF3B (IntAct/BioGRID) [PMID 15047060, 18628297, 29395067, 35831314]; EIF3C (IntAct/BioGRID) [PMID 15047060, 18628297, 22323517, 35831314].
DDX3X interacts with EIF3D (IntAct/BioGRID) [PMID 15047060, 18628297, 22863883, 35831314]; EIF3E (IntAct/BioGRID) [PMID 15047060, 18628297, 29395067, 35831314]; EIF3F (IntAct/BioGRID) [PMID 18628297, 31527668, 35831314]; EIF3G (IntAct/BioGRID) [PMID 18628297, 35831314]; EIF3H (IntAct/BioGRID) [PMID 18628297, 29395067, 35831314]; EIF3I (IntAct/BioGRID) [PMID 15047060, 18628297, 35831314]; EIF3J (BioGRID) [PMID 18628297, 35831314]; EIF3K (IntAct/BioGRID) [PMID 15047060, 18628297, 35831314]; EIF3L (BioGRID) [PMID 22863883, 35831314]; EIF3M (IntAct/BioGRID) [PMID 15047060, 35831314]; EIF4A1 (IntAct/DIP/BioGRID) [PMID 20080577, 22872150, 29395067]; EIF4A2 (IntAct/BioGRID) [PMID 15047060, 17353931, 29395067]; EIF4A3 (IntAct/BioGRID) [PMID 23084401]; EIF4B (IntAct/BioGRID) [PMID 22872150, 29228324, 34445801]; EIF4E (IntAct) [PMID 18596238, 19262567, 21883093, 22872150]; EIF4ENIF1 (BioGRID) [PMID 29395067]; EIF4G1 (IntAct/BioGRID) [PMID 22872150, 24248602]; EIF4G2 (BioGRID) [PMID 29395067]; EIF5 (IntAct) [PMID 18596238]; EIF6 (IntAct) [PMID 22323517]; ELAVL1 (IntAct/BioGRID) [PMID 18596238, 19322201]; ELF3 (BioGRID) [PMID 17353931]; ENO1 (IntAct/BioGRID) [PMID 15047060, 34445801]; EP300 (BioGRID) [PMID 28128295, 33742100]; EPPK1 (BioGRID) [PMID 22939629].
DDX3X interacts with EPRS1 (HPRD) [PMID 16055720]; ERCC6 (BioGRID) [PMID 26030138]; ERG (BioGRID) [PMID 21575865]; ESR1 (IntAct/BioGRID) [PMID 20308691, 20348541, 21182205]; ESR2 (IntAct) [PMID 21182203]; EWSR1 (BioGRID) [PMID 29884807, 35831314]; EZH2 (BioGRID) [PMID 24457600, 36517590]; FABP5 (BioGRID) [PMID 34445801]; FAM120A (BioGRID) [PMID 29395067]; FAM120C (BioGRID) [PMID 29395067]; FAM98A (BioGRID) [PMID 29395067]; FANCD2 (BioGRID) [PMID 31180492]; FARSB (IntAct) [PMID 15047060]; FBP1 (BioGRID) [PMID 32041737]; FBXO33 (IntAct) [PMID 16797541]; FBXO6 (BioGRID) [PMID 22268729]; FBXW11 (BioGRID) [PMID 25515538]; FBXW7 (BioGRID) [PMID 33658012, 36159747]; FGF11 (BioGRID) [PMID 28027390]; FLG (BioGRID) [PMID 34445801]; FLG2 (BioGRID) [PMID 34445801]; FLNA (DIP) [PMID 20080577]; FMR1 (BioGRID) [PMID 29395067]; FN1 (BioGRID) [PMID 19738201]; FUBP3 (BioGRID) [PMID 29395067].
DDX3X interacts with FUS (IntAct/BioGRID) [PMID 27460707, 29884807, 35831314]; FXR1 (BioGRID) [PMID 29395067]; FXR2 (BioGRID) [PMID 29395067]; FZR1 (BioGRID) [PMID 33306668]; G3BP1 (IntAct/BioGRID) [PMID 26777405, 29395067, 34901782]; G3BP2 (BioGRID) [PMID 29395067]; GABARAP (IntAct) [PMID 20562859]; GABARAPL1 (IntAct) [PMID 20562859]; GABARAPL2 (IntAct) [PMID 20562859]; GAPDH (IntAct) [PMID 15047060]; GARS1 (BioGRID) [PMID 34445801]; GEMIN5 (IntAct/BioGRID) [PMID 26496610]; GFPT1 (BioGRID) [PMID 34445801]; GLDC (BioGRID) [PMID 34244482]; GLG1 (BioGRID/HPRD) [PMID 14743216, 35831314]; GMPS (BioGRID) [PMID 34445801]; GNAI2 (IntAct) [PMID 15047060]; GNL3 (BioGRID) [PMID 34445801]; GRAMD4 (BioGRID) [PMID 34841685]; GRIA4 (BioGRID) [PMID 20131911]; GSK3A (BioGRID) [PMID 27684187]; GSK3B (BioGRID) [PMID 30711629]; GTF2I (BioGRID/HPRD) [PMID 14743216, 35831314]; H2AC11 (IntAct) [PMID 22810585]; H2AC12 (IntAct) [PMID 22810585].
DDX3X interacts with H2AC13 (IntAct) [PMID 22810585]; H2AC14 (IntAct) [PMID 22810585]; H2AC15 (IntAct) [PMID 22810585]; H2AC16 (IntAct) [PMID 22810585]; H2AC17 (IntAct) [PMID 22810585]; H2AC18 (IntAct) [PMID 22810585]; H2AC19 (IntAct) [PMID 22810585]; H2AC20 (IntAct) [PMID 22810585]; H2AC25 (IntAct) [PMID 22810585]; H2AC4 (IntAct) [PMID 22810585]; H2AC6 (IntAct) [PMID 22810585]; H2AC7 (IntAct) [PMID 22810585]; H2AC8 (IntAct) [PMID 22810585]; H2AJ (IntAct) [PMID 22810585]; H2BC10 (IntAct) [PMID 15047060]; H2BC4 (IntAct) [PMID 15047060]; H2BC6 (IntAct) [PMID 15047060]; H2BC7 (IntAct) [PMID 15047060]; H2BC8 (IntAct) [PMID 15047060]; H3-3A (BIND) [PMID 15669143]; H3-3B (BIND) [PMID 15669143]; H4C1 (IntAct/BioGRID) [PMID 22810585, 30804502]; H4C11 (IntAct/BioGRID) [PMID 22810585, 30804502]; H4C12 (IntAct/BioGRID) [PMID 22810585, 30804502]; H4C13 (IntAct/BioGRID) [PMID 22810585, 30804502].
DDX3X interacts with H4C14 (IntAct/BioGRID) [PMID 22810585, 30804502]; H4C15 (IntAct/BioGRID) [PMID 22810585, 30804502]; H4C16 (IntAct/BioGRID) [PMID 22810585, 30804502]; H4C2 (IntAct/BioGRID) [PMID 22810585, 30804502]; H4C3 (IntAct/BioGRID) [PMID 22810585, 30804502]; H4C4 (IntAct/BioGRID) [PMID 22810585, 30804502]; H4C5 (IntAct/BioGRID) [PMID 22810585, 30804502]; H4C6 (IntAct/BioGRID) [PMID 22810585, 30804502]; H4C8 (IntAct/BioGRID) [PMID 22810585, 30804502]; H4C9 (IntAct/BioGRID) [PMID 22810585, 30804502]; HADHA (BioGRID) [PMID 34445801]; HDAC2 (BioGRID) [PMID 30737378]; HDAC5 (BioGRID) [PMID 21081666]; HDAC6 (BioGRID) [PMID 26643866, 35676659]; HEXIM1 (BioGRID) [PMID 29845934]; HJURP (DIP) [PMID 20080577]; HNF4A (BioGRID) [PMID 28128295]; HNRNPA1 (IntAct/BioGRID) [PMID 15047060, 25324306]; HNRNPA2B1 (IntAct) [PMID 15047060]; HNRNPD (IntAct) [PMID 15047060]; HNRNPDL (BioGRID) [PMID 22939629, 35831314]; HNRNPH1 (IntAct/BioGRID) [PMID 15047060, 26760575, 35831314]; HNRNPK (HPRD) [PMID 16055720]; HNRNPL (HPRD) [PMID 16055720]; HNRNPM (BioGRID) [PMID 34445801, 35831314].
DDX3X interacts with HNRNPR (BioGRID) [PMID 22939629, 26344197]; HNRNPU (DIP/BioGRID/HPRD) [PMID 16055720, 20080577, 35831314]; HNRNPUL1 (BioGRID) [PMID 35831314]; HRNR (BioGRID) [PMID 34445801]; HSCB (IntAct/BioGRID) [PMID 28380382]; HSF1 (BioGRID) [PMID 36339263]; HSP90AA1 (IntAct) [PMID 15047060]; HSP90AB1 (IntAct) [PMID 15047060]; HSPA12A (BioGRID) [PMID 34445801]; HSPA1A (BioGRID) [PMID 32687490, 34445801]; HSPA1B (BioGRID) [PMID 32687490, 34445801]; HSPA5 (IntAct/BioGRID) [PMID 22810585, 34445801]; HSPA7 (BioGRID) [PMID 32687490, 34445801]; HSPA8 (IntAct/BioGRID) [PMID 15047060, 32687490, 34445801]; HSPA9 (BioGRID) [PMID 34445801]; HSPD1 (IntAct) [PMID 15047060]; IBTK (BioGRID) [PMID 29395067]; ICAM1 (BioGRID) [PMID 23463506]; IFI16 (BioGRID) [PMID 31665637]; IFIH1 (IntAct) [PMID 20127681]; IGF2BP1 (IntAct/BioGRID) [PMID 19029303, 29395067, 34445801]; IGF2BP2 (BioGRID) [PMID 29395067]; IGF2BP3 (BioGRID) [PMID 34445801]; IGKV2D-40 (BioGRID) [PMID 34445801]; IGSF8 (BioGRID) [PMID 23463506].
DDX3X interacts with IKBKE (IntAct/BioGRID) [PMID 18636090, 20657822, 27980081]; IKBKG (HPRD) [PMID 14743216]; IL7R (BioGRID) [PMID 23151878]; ILF2 (IntAct/BioGRID) [PMID 23986595, 35831314]; ILF3 (IntAct/BioGRID) [PMID 23986595, 35831314]; ILK (BioGRID) [PMID 17353931]; IMPDH1 (BioGRID) [PMID 22939629, 26344197]; IMPDH2 (BioGRID) [PMID 26344197]; INPPL1 (BioGRID) [PMID 19380743]; IPO9 (BioGRID) [PMID 35831314]; IQGAP1 (BioGRID) [PMID 27684187]; IRF3 (BioGRID) [PMID 27980081]; IRS4 (IntAct) [PMID 22810585]; ISG15 (BioGRID) [PMID 33024031]; ITFG1 (BioGRID) [PMID 25437307]; ITGA4 (BioGRID) [PMID 22623428]; JMJD6 (IntAct) [PMID 24498420]; JUN (BIND/IntAct) [PMID 15546613, 25609649]; JUP (BioGRID) [PMID 34445801]; KDM4B (BioGRID) [PMID 26344197]; KIF1B (BioGRID) [PMID 29395067]; KIN (BioGRID) [PMID 24140279]; KPNB1 (IntAct) [PMID 15047060]; KRAS (BioGRID) [PMID 27684187]; KRT1 (BioGRID) [PMID 34445801].
DDX3X interacts with KRT10 (BioGRID) [PMID 34445801]; KRT13 (BioGRID) [PMID 34445801]; KRT14 (BioGRID) [PMID 34445801]; KRT16 (BioGRID) [PMID 34445801]; KRT17 (BioGRID) [PMID 34445801]; KRT2 (BioGRID) [PMID 34445801]; KRT4 (BioGRID) [PMID 34445801]; KRT5 (BioGRID) [PMID 34445801]; KRT6A (BioGRID) [PMID 34445801]; KRT6B (BioGRID) [PMID 34445801]; KRT77 (BioGRID) [PMID 34445801]; KRT78 (BioGRID) [PMID 34445801]; KRT80 (BioGRID) [PMID 34445801]; KRT9 (BioGRID) [PMID 34445801]; L1TD1 (IntAct) [PMID 25702638]; LACRT (BioGRID) [PMID 34445801]; LARP1 (IntAct) [PMID 23986595]; LARP4 (BioGRID) [PMID 29395067, 35831314]; LARP4B (BioGRID) [PMID 29395067]; LARP7 (BioGRID) [PMID 29845934]; LCK (IntAct) [PMID 15047060]; LCN1 (BioGRID) [PMID 34445801]; LGR4 (BioGRID) [PMID 24639526]; LIN28A (IntAct) [PMID 34816099]; LINC01232 (BioGRID) [PMID 32814086].
DDX3X interacts with LINC01554 (BioGRID) [PMID 30809309]; LMNA (BioGRID) [PMID 22412018, 25948554]; LMO7 (DIP) [PMID 20080577]; LOXL2 (BioGRID) [PMID 31409639]; LRPPRC (IntAct) [PMID 15047060]; LRRK2 (IntAct) [PMID 24725412, 31046837]; LSM14A (BioGRID) [PMID 29395067]; LSM14B (BioGRID) [PMID 29395067]; LTF (BioGRID) [PMID 34445801]; LTV1 (BioGRID) [PMID 34445801]; LYZ (BioGRID) [PMID 34445801]; MAEL (BioGRID) [PMID 24189637]; MAGED2 (BioGRID) [PMID 34445801]; MAGEL2 (BioGRID) [PMID 34265304]; MAGOH (IntAct/BioGRID) [PMID 23084401]; MAP1LC3A (IntAct) [PMID 20562859]; MAP1LC3B (IntAct) [PMID 20562859]; MAP2K1 (BioGRID) [PMID 27684187]; MAP3K14 (IntAct) [PMID 14743216]; MAP3K8 (HPRD) [PMID 14743216]; MAPK13 (IntAct) [PMID 19135240]; MAPT (IntAct) [PMID 26269332, 35063084]; MARF1 (BioGRID) [PMID 29395067]; MATR3 (IntAct/BioGRID) [PMID 26496610, 29511296, 29884807]; MAVS (IntAct/BioGRID) [PMID 20127681, 27980081].
DDX3X interacts with MAX (BIND) [PMID 12808131]; MBD3 (BioGRID) [PMID 22939629]; MBD5 (BioGRID) [PMID 36180891]; MBD6 (BioGRID) [PMID 36180891]; MCCC2 (IntAct) [PMID 22810585]; MCM2 (BioGRID) [PMID 25963833]; MCM7 (IntAct) [PMID 23764002]; MCTS1 (BioGRID) [PMID 35831314]; MECOM (BioGRID) [PMID 30462309]; MED10 (IntAct) [PMID 15175163]; MED12 (BioGRID) [PMID 27684187]; MED19 (IntAct) [PMID 15175163]; MED29 (IntAct) [PMID 15175163]; MEPCE (BioGRID) [PMID 29845934]; METTL3 (IntAct/BioGRID) [PMID 29507755]; MEX3A (BioGRID) [PMID 29395067]; MEX3C (IntAct) [PMID 22863774]; MIR1-1 (BioGRID) [PMID 28431233]; MIR1-2 (BioGRID) [PMID 28431233]; MIR106A (BioGRID) [PMID 28431233]; MIR106B (BioGRID) [PMID 28431233]; MIR107 (BioGRID) [PMID 28431233]; MIR10B (BioGRID) [PMID 28431233]; MIR122 (BioGRID) [PMID 28431233]; MIR128-1 (BioGRID) [PMID 28431233].
DDX3X interacts with MIR128-2 (BioGRID) [PMID 28431233]; MIR138-1 (BioGRID) [PMID 28431233]; MIR138-2 (BioGRID) [PMID 28431233]; MIR140 (BioGRID) [PMID 28431233]; MIR141 (BioGRID) [PMID 28431233]; MIR143 (BioGRID) [PMID 28431233]; MIR145 (BioGRID) [PMID 28431233]; MIR155 (BioGRID) [PMID 28431233]; MIR15A (BioGRID) [PMID 28431233]; MIR15B (BioGRID) [PMID 28431233]; MIR16-1 (BioGRID) [PMID 28431233]; MIR16-2 (BioGRID) [PMID 28431233]; MIR17 (BioGRID) [PMID 28431233]; MIR18A (BioGRID) [PMID 28431233]; MIR18B (BioGRID) [PMID 28431233]; MIR199A1 (BioGRID) [PMID 28431233]; MIR199A2 (BioGRID) [PMID 28431233]; MIR19A (BioGRID) [PMID 28431233]; MIR19B1 (BioGRID) [PMID 28431233]; MIR19B2 (BioGRID) [PMID 28431233]; MIR200A (BioGRID) [PMID 28431233]; MIR200B (BioGRID) [PMID 28431233]; MIR200C (BioGRID) [PMID 28431233]; MIR205 (BioGRID) [PMID 28431233]; MIR206 (BioGRID) [PMID 28431233].
DDX3X interacts with MIR20A (BioGRID) [PMID 28431233]; MIR20B (BioGRID) [PMID 28431233]; MIR21 (BioGRID) [PMID 28431233]; MIR214 (BioGRID) [PMID 28431233]; MIR221 (BioGRID) [PMID 28431233]; MIR222 (BioGRID) [PMID 28431233]; MIR25 (BioGRID) [PMID 28431233]; MIR29A (BioGRID) [PMID 28431233]; MIR29B1 (BioGRID) [PMID 28431233]; MIR29B2 (BioGRID) [PMID 28431233]; MIR29C (BioGRID) [PMID 28431233]; MIR31 (BioGRID) [PMID 28431233]; MIR34A (BioGRID) [PMID 28431233]; MIR34B (BioGRID) [PMID 28431233]; MIR34C (BioGRID) [PMID 28431233]; MIR363 (BioGRID) [PMID 28431233]; MIR429 (BioGRID) [PMID 28431233]; MIR451A (BioGRID) [PMID 28431233]; MIR7-2 (BioGRID) [PMID 28431233]; MIR7-3 (BioGRID) [PMID 28431233]; MIR9-1 (BioGRID) [PMID 28431233]; MIR9-2 (BioGRID) [PMID 28431233]; MIR9-3 (BioGRID) [PMID 28431233]; MIR92A1 (BioGRID) [PMID 28431233]; MIR92A2 (BioGRID) [PMID 28431233].
DDX3X interacts with MIR93 (BioGRID) [PMID 28431233]; MIR98 (BioGRID) [PMID 28431233]; MIRLET7A1 (BioGRID) [PMID 28431233]; MIRLET7A2 (BioGRID) [PMID 28431233]; MIRLET7A3 (BioGRID) [PMID 28431233]; MIRLET7B (BioGRID) [PMID 28431233]; MIRLET7C (BioGRID) [PMID 28431233]; MIRLET7D (BioGRID) [PMID 28431233]; MIRLET7E (BioGRID) [PMID 28431233]; MIRLET7F1 (BioGRID) [PMID 28431233]; MIRLET7F2 (BioGRID) [PMID 28431233]; MIRLET7G (BioGRID) [PMID 28431233]; MIRLET7I (BioGRID) [PMID 28431233]; MKRN2 (BioGRID) [PMID 32460013]; MME (IntAct) [PMID 15047060]; MOB1A (IntAct) [PMID 22616990]; MTA2 (BioGRID) [PMID 34445801]; MTF1 (BioGRID) [PMID 28416769]; MYC (BIND/IntAct/BioGRID) [PMID 12808131, 17314511, 35013218, 36424410]; MYCN (BioGRID) [PMID 35013218]; MYL12A (IntAct) [PMID 15047060]; MYL6 (IntAct) [PMID 15047060]; MYZAP (HPRD) [PMID 16055720]; MZT2A (IntAct) [PMID 32814053]; NAA40 (BioGRID) [PMID 33916271].
DDX3X interacts with NAPA (IntAct) [PMID 28877994]; NAPG (IntAct) [PMID 28877994]; NBR1 (BioGRID) [PMID 33545068]; NCAPH (IntAct) [PMID 21730191]; NCBP1 (IntAct) [PMID 19262567, 32960270]; NCBP3 (IntAct) [PMID 32960270]; NCL (IntAct/BioGRID) [PMID 15047060, 34445801]; NDN (IntAct/BioGRID) [PMID 32529326]; NEDD4 (BioGRID/HPRD) [PMID 16055720]; NEDD8 (IntAct/BioGRID) [PMID 21145461]; NFKB1 (BioGRID/HPRD) [PMID 14743216, 35831314]; NFKB2 (IntAct/DIP/BioGRID/HPRD) [PMID 14743216, 35831314]; NFKBIA (BioGRID/HPRD) [PMID 14743216, 35831314]; NFKBIB (BioGRID/HPRD) [PMID 14743216, 35831314]; NFX1 (BioGRID) [PMID 29395067, 31059266]; NOS2 (BioGRID) [PMID 23438482]; NPM1 (IntAct/DIP/BioGRID) [PMID 15047060, 20080577, 23402259, 26496610]; NR0B2 (BioGRID) [PMID 28128295]; NR2C2 (BioGRID) [PMID 30463901]; NR4A1 (BioGRID) [PMID 33087562]; NTRK1 (BioGRID) [PMID 25921289]; NUDCD2 (BioGRID) [PMID 32665550]; NUDT21 (HPRD) [PMID 16055720]; NUP133 (BioGRID) [PMID 22939629]; NUP62 (BIND/HPRD) [PMID 15507209].